HOXD3 (homeobox D3)
Homo sapiens, RegNetwork

Targets (5):
- ITGA5 (integrin subunit alpha 5)
- ITGAV (integrin subunit alpha V)
- ITGB1 (integrin subunit beta 1)
- ITGB3 (integrin subunit beta 3)
- PLAU (plasminogen activator, urokinase)
